negative regulation of ERK1 and ERK2 cascade (GO:0070373)
Mus musculus, miEAA, GO Annotations indirect mature

microRNAs (187):
mmu-miR-129-5p, mmu-miR-9-5p, mmu-miR-362-3p, mmu-miR-466i-5p, mmu-miR-410-3p, mmu-miR-881-3p, mmu-miR-126a-3p, mmu-miR-1b-5p, mmu-miR-374b-5p, mmu-miR-509-5p, mmu-miR-19a-3p, mmu-miR-17-5p, mmu-let-7b-5p, mmu-miR-339-5p, mmu-miR-3084-3p, mmu-miR-217-5p, mmu-miR-466f, mmu-miR-466a-3p, mmu-miR-203-3p, mmu-miR-5119, mmu-miR-297b-5p, mmu-miR-709, mmu-miR-672-5p, mmu-miR-15a-5p, mmu-miR-219a-5p,
mmu-miR-24-2-5p, mmu-miR-3108-5p, mmu-let-7e-5p, mmu-miR-466e-5p, mmu-miR-27a-3p, mmu-miR-362-5p, mmu-miR-466e-3p, mmu-miR-669m-5p, mmu-miR-466l-5p, mmu-miR-380-3p, mmu-miR-5125, mmu-miR-205-5p, mmu-miR-221-3p, mmu-miR-672-3p, mmu-miR-5135, mmu-miR-486a-5p, mmu-miR-1903, mmu-miR-26b-5p, mmu-miR-129-2-3p, mmu-miR-24-1-5p, mmu-miR-1187, mmu-miR-3064-5p, mmu-miR-450a-5p, mmu-miR-1934-5p, mmu-miR-324-3p,
mmu-miR-381-3p, mmu-miR-1247-5p, mmu-miR-804, mmu-miR-133a-3p, mmu-miR-3087-3p, mmu-miR-29b-3p, mmu-miR-297b-3p, mmu-miR-10a-5p, mmu-miR-153-3p, mmu-miR-1950, mmu-miR-344d-3p, mmu-miR-449b, mmu-miR-495-3p, mmu-miR-101a-3p, mmu-miR-3473a, mmu-miR-145a-5p, mmu-miR-301a-3p, mmu-miR-758-3p, mmu-miR-124-3p, mmu-miR-18a-5p, mmu-miR-449a-5p, mmu-miR-181b-5p, mmu-miR-872-5p, mmu-miR-1198-5p, mmu-miR-290a-5p,
mmu-miR-210-3p, mmu-miR-694, mmu-miR-129-1-3p, mmu-miR-466k, mmu-miR-466p-3p, mmu-miR-5101, mmu-miR-21a-5p, mmu-miR-466f-3p, mmu-miR-139-5p, mmu-miR-148b-3p, mmu-miR-19b-3p, mmu-miR-466d-3p, mmu-miR-214-3p, mmu-miR-298-5p, mmu-miR-130b-3p, mmu-miR-346-3p, mmu-miR-335-3p, mmu-miR-34b-5p, mmu-miR-665-3p, mmu-miR-182-5p, mmu-miR-3473c, mmu-miR-23b-3p, mmu-miR-466q, mmu-miR-30a-5p, mmu-miR-494-3p,
mmu-miR-511-3p, mmu-miR-673-5p, mmu-miR-466j, mmu-miR-3110-5p, mmu-miR-466d-5p, mmu-miR-27b-3p, mmu-miR-297c-5p, mmu-miR-882, mmu-miR-466b-3p, mmu-miR-1912-3p, mmu-miR-466a-5p, mmu-miR-34c-5p, mmu-miR-29c-3p, mmu-miR-29a-3p, mmu-miR-466f-5p, mmu-miR-144-3p, mmu-miR-3097-5p, mmu-miR-204-5p, mmu-miR-329-3p, mmu-miR-449c-5p, mmu-miR-181a-5p, mmu-miR-706, mmu-miR-130a-3p, mmu-miR-3082-5p, mmu-miR-3090-5p,
mmu-miR-425-5p, mmu-miR-146b-5p, mmu-miR-142a-3p, mmu-miR-875-5p, mmu-miR-1983, mmu-miR-7a-5p, mmu-miR-3065-5p, mmu-miR-696, mmu-miR-149-5p, mmu-miR-466h-5p, mmu-miR-3085-3p, mmu-miR-466n-5p, mmu-miR-344e-3p, mmu-miR-24-3p, mmu-miR-223-3p, mmu-miR-3089-5p, mmu-miR-5113, mmu-miR-216a-5p, mmu-miR-1a-3p, mmu-miR-539-3p, mmu-miR-1195, mmu-miR-466i-3p, mmu-miR-206-3p, mmu-miR-122-5p, mmu-miR-568,
mmu-miR-669c-3p, mmu-miR-20a-5p, mmu-miR-5107-5p, mmu-miR-148a-3p, mmu-miR-466m-3p, mmu-miR-669m-3p, mmu-miR-23a-5p, mmu-miR-301b-3p, mmu-miR-7b-5p, mmu-miR-10b-5p, mmu-miR-26a-5p, mmu-miR-292a-5p, mmu-miR-467f, mmu-miR-466n-3p, mmu-miR-128-3p, mmu-miR-365-3p, mmu-miR-687, mmu-miR-369-3p, mmu-miR-30e-5p, mmu-miR-136-5p, mmu-miR-466c-3p, mmu-miR-185-5p, mmu-miR-152-3p, mmu-miR-340-5p, mmu-miR-466o-3p,
mmu-miR-31-5p, mmu-miR-1896, mmu-miR-466p-5p, mmu-miR-466m-5p, mmu-miR-297a-5p, mmu-miR-499-5p, mmu-miR-669f-3p, mmu-miR-467g, mmu-miR-34a-5p, mmu-miR-412-3p, mmu-miR-1192, mmu-miR-30c-5p
